Organism: Homo sapiens
Source: Harmonizome dataset GO Biological Process Annotations 2025
Set type: biological process
Association: gene-biological process associations from curated gene annotations
Measurement: association by literature curation

Genes (10):
DIS3L2 FAU ISG15 NEDD8 RPS27A TUT4 TUT7 UBA52 UBB UBC

Gene set: modification-dependent macromolecule catabolic process
The chemical reactions and pathways resulting in the breakdown of a macromolecule, initiated by covalent modification of the target molecule. (Gene Ontology, GO_0043632)
Link: http://amigo.geneontology.org/amigo/term/GO:0043632
